Organism: Drosophila melanogaster
Source: FlyEnrichr library GO Biological Process GeneRIF Predicted zscore
Set type: genes predicted for the term from their co-expression with genes already linked to it

Genes (15):
pav drk Akap200 Pabp2 Cdc42 Klp61F ena Git CycY Arf1 aop ball Lam chic Vang

Gene set: regulation of crystal cell differentiation (GO:0042689)
